# glutamate decarboxylase activity

Organism: Bos taurus
Source: Gene Ontology annotations
Aspect: molecular function
Evidence codes: IBA biological aspect of ancestor; IEA electronic annotation; ISS sequence or structural similarity

Catalysis of the reaction: L-glutamate = 4-aminobutanoate + CO2.

Genes annotated directly (2):
- GAD1 (glutamate decarboxylase 1): enables, IEA; ISS; IBA
- GAD2 (glutamate decarboxylase 2): enables, IEA; IBA

Identifier: GO:0004351
Parent terms: is a carboxy-lyase activity
